Organism: Drosophila melanogaster
Source: Alliance of Genome Resources disease annotations
Evidence codes: IEA electronic annotation

Associated genes (1):
- vtd (verthandi): implicated via orthology, IEA based on RAD21 (Hsa) | implicated, CEA (P{TRiP.GL00522}unspecified) PMID:37036413

Disease: Cornelia de Lange syndrome 4
A Cornelia de Lange syndrome that has material basis in heterozygous mutation in the RAD21 gene, which encodes a component of the cohesin complex, on chromosome 8q24.
Identifier: DOID:0080508
Synonyms: CDLS4; Cornelia de Lange syndrome 4 with or without midline brain defects
Parent terms: is a autosomal dominant disease; is a Cornelia de Lange syndrome
